diphosphate metabolic process (GO:0071344)
Rattus norvegicus, miEAA, GO Annotations indirect mature

microRNAs (1):
- rno-miR-214-3p
